microRNA set: GO0007249 i kappab kinase nf kappab cascade
Species: Mus musculus
Database: miEAA, miRWalk GO mature

microRNAs (6):
mmu-miR-30e-5p, mmu-miR-146a-5p, mmu-miR-149-5p, mmu-miR-206-3p, mmu-miR-301b-3p, mmu-miR-19b-3p
